Organism: Drosophila melanogaster
Source: Alliance of Genome Resources disease annotations
Evidence codes: IEA electronic annotation

Associated genes (1):
- unc-104 (uncoordinated-104): implicated via orthology, IEA based on KIF1A (Hsa)

Disease: hereditary sensory neuropathy type 2C
A hereditary sensory and autonomic neuropathy type 2 characterized by peripheral nerve degeneration and progressive distal sensory loss that has material basis in homozygous or compound heterozygous mutation in the KIF1A gene on chromosome 2q37.
Identifier: DOID:0070147
Synonyms: hereditary sensory and autonomic neuropathy type 2C; hereditary sensory and autonomic neuropathy type IIC; hereditary sensory neuropathy, type IIC; HSAN2C; HSN2C
Parent terms: is a hereditary sensory and autonomic neuropathy type 2
